Organism: Homo sapiens
Source: Enrichr library Rummagene signatures
Set type: gene sets mined from supplementary tables of open-access papers
Resource: https://rummagene.com/

Labelled down (37):
ADCYAP1, ANO3, ARMCX5-GPRASP2, CHML, CKMT1A, CKMT1B, CRYM, DIRAS1, DLGAP1, DYNC2LI1, GABRA1, GAD1, GNG3, GPRASP2, ITFG1, MAL2, MEIS3, MEIS3P1, MEIS3P2, NAP1L5, NCALD, NRN1, PAK1, PCDH8, PCSK1,
PCYOX1L, PNMA3, PRMT8, PTPN5, RIMS1, RPH3A, SH2D5, SHC3, SST, SUB1, SVOP, VGF

Set: PMC8675870-Table 2.XLS-S2 4 AD OL9 DOWN 35-Supplementary Table 2 4 List Of 35 Genes Are Consistently Down-Regulated At Least 9 AD Gene Lists
Study: PMC8675870
